Organism: Gallus gallus
Source: Gene Ontology annotations
Aspect: molecular function
Evidence codes: IEA electronic annotation

Genes annotated directly (3):
- EXTL1 (exostosin like glycosyltransferase 1): enables, IEA
- EXT2 (exostosin glycosyltransferase 2): enables, IEA
- EXT1 (exostosin glycosyltransferase 1): contributes to, IEA | enables, IEA

GO term: glucuronosyl-N-acetylglucosaminyl-proteoglycan 4-alpha-N-acetylglucosaminyltransferase activity
Catalysis of the reaction: 3-O-{[(1->4)-beta-D-GlcA-(1->4)-alpha-D-GlcNAc](n)-(1->4)-beta-D-GlcA-(1->3)-beta-D-Gal-(1->3)-beta-D-Gal-(1->4)-beta-D-Xyl}-L-seryl-[protein] + UDP-N-acetyl-alpha-D-glucosamine = 3-O-{alpha-D-GlcNAc-[(1->4)-beta-D-GlcA-(1->4)-alpha-D-GlcNAc](n)-(1->4)-beta-D-GlcA-(1->3)-beta-D-Gal-(1->3)-beta-D-Gal-(1->4)-beta-D-Xyl}-L-seryl-[protein] + H+ + UDP.
Identifier: GO:0050508
Synonyms: glucuronosyl-N-acetylglucosaminyl-proteoglycan 4-a-N-acetylglucosaminyltransferase activity
Parent terms: is a acetylglucosaminyltransferase activity
